Organism: Homo sapiens
Source: Alliance of Genome Resources disease annotations
Evidence codes: IAGP association of genotype and phenotype; IEA electronic annotation

Associated genes (1):
- SMPX: implicated via orthology, IEA based on Smpx (Mmu) | implicated, IAGP

Disease: X-linked deafness 4
An X-linked nonsyndromic deafness characterized by progressive hearing loss with postlingual onset and earlier onset in males compared to females that has material basis in mutation in the SMPX gene on chromosome Xp22.12.
Identifier: DOID:0111735
Synonyms: Deafness, Nonsyndromic Sensorineural Progressive 6; DFN6; DFNX4; HEARING LOSS, X-LINKED 4; progressive X-linked deafness 6
Parent terms: is a X-linked nonsyndromic deafness
